# germ cell resistant ionizing radiation

Organism: Caenorhabditis elegans
Source: WormBase phenotype annotations

Germ cells fail to respond to the dosage of ion producing radiation that elicits a response in control animals. Alternatively, germ cells require a higher dosage or a longer exposure to ion producing radiation to elicit the same response as control animals.

Genes whose perturbation gives this phenotype (22):
- akt-1 (Serine/threonine-protein kinase akt-1): (allele) WBPaper00029085
- atl-1 (Serine/threonine-protein kinase ATR;non-specific serine/threonine protein kinase): (allele) WBPaper00029176
- atm-1 (Serine/threonine-protein kinase ATM): (allele) WBPaper00029176
- cep-1 (Transcription factor cep-1): (RNAi) WBPaper00004919; (RNAi) WBPaper00035894
- chk-1 (Serine/threonine-protein kinase chk-1): (RNAi) WBPaper00037717
- daf-16 (Forkhead box protein O): (RNAi) WBPaper00041495
- daf-2 (Insulin-like receptor subunit beta;Protein kinase domain-containing protein;receptor protein-tyrosine kinase): (RNAi) WBPaper00041495
- eel-1 (HECT-type E3 ubiquitin transferase): (RNAi) WBPaper00038001
- egl-9 (Hypoxia-inducible factor prolyl hydroxylase): (allele) WBPaper00036343
- fcd-2 (FANCD2): (allele) WBPaper00028819
- kri-1 (FERM domain-containing protein): (RNAi) WBPaper00035894
- mpk-1 (Mitogen-activated protein kinase mpk-1): (RNAi) WBPaper00041495
- rad-54.L (DNA repair and recombination protein RAD54-like): (RNAi) WBPaper00037879
- rle-1 (Regulation of longevity by E3 ubiquitin-protein ligase): (RNAi) WBPaper00029085
- sel-8 (Protein lag-3): (RNAi) WBPaper00029132
- sgk-1 (Serine/threonine-protein kinase sgk-1): (RNAi) WBPaper00041495
- vhl-1 (von Hippel-Lindau tumor suppressor homolog): (allele) WBPaper00036343
- wwp-1 (E3 ubiquitin-protein ligase wwp-1): (RNAi) WBPaper00038001
- xpb-1 (General transcription and DNA repair factor IIH helicase/translocase subunit XPB): (RNAi) WBPaper00037879
- xpc-1 (XPC (Xeroderma Pigmentosum group C) DNA repair gene homolog): (RNAi) WBPaper00029176
- xpd-1 (General transcription and DNA repair factor IIH helicase subunit XPD): (RNAi) WBPaper00037879
- Y76B12C.6 (TPR_REGION domain-containing protein): (RNAi) WBPaper00029176

Further genes annotated to more specific terms (17):
hyl-1 rpoa-2 ced-4 ubh-2 F45H10.2 garr-1 lagr-1 ing-3 ced-3 inx-5 ced-9 ced-13 pdk-1 set-2 ubh-3 W04D2.4 pro-2

Identifier: WBPhenotype:0000737
Parent terms: is a germ cell ionizing radiation response variant
Child terms with annotated genes: radiation induced germ cell apoptosis variant (20)
